Disease: spina bifida
Species: Saccharomyces cerevisiae S288C
Database: Alliance of Genome Resources disease annotations
Description: A neural tube defect that is characterized by incomplete closing of the spine and membranes around the spinal cord during early development.
Identifier: DOID:0080016
Synonyms: cleft spine; open spine; rachischises; rachischisis; schistorrhachis; Spina Bifidas
Parent terms: is a neural tube defect
Child terms with annotated genes: myelomeningocele (2)
Evidence codes: IEA electronic annotation

Associated genes (8):
- ADE3 (trifunctional formate-tetrahydrofolate ligase/methenyltetrahydrofolate cyclohydrolase/methylenetetrahydrofolate dehydrogenase ADE3): implicated via orthology, IEA based on MTHFD1 (Hsa)
- ARP7 (Arp7p): marker via orthology, IEA based on Actl6a (Rno), Actl6b (Rno)
- MIS1 (trifunctional formate-tetrahydrofolate ligase/methenyltetrahydrofolate cyclohydrolase/methylenetetrahydrofolate dehydrogenase MIS1): implicated via orthology, IEA based on MTHFD1 (Hsa)
- ARP4 (Arp4p): marker via orthology, IEA based on Actl6a (Rno), Actl6b (Rno)
- MET12 (methylenetetrahydrofolate reductase (NAD(P)H) MET12): implicated via orthology, IEA based on MTHFR (Hsa)
- MET13 (methylenetetrahydrofolate reductase (NAD(P)H) MET13): implicated via orthology, IEA based on MTHFR (Hsa)
- NPL6 (Npl6p): marker via orthology, IEA based on Suz12 (Rno)
- MHT1 (S-adenosylmethionine-homocysteine S-methyltransferase MHT1): implicated via orthology, IEA based on MTR (Hsa)

Further genes annotated to more specific terms (2):
VPS73, VVS1
